Gene set: GOBP_CELLULAR_RESPONSE_TO_HEAT
Species: Homo sapiens
Database: MSigDB 2026.2.Hs, GO biological process
Description: cellular response to heat
Exact source: GO:0034605

Members (61):
ANO1, ATM, ATR, ATXN3, BAG3, CHORDC1, CLPB, CREBBP, CXCL10, DAXX, DHX36, DNAJA2, DNAJA4, DNAJB1, DNAJB6, DNAJC2, DNAJC7, EEF1D, EIF2S1, EP300, FGF1, GSK3B, HDAC6, HIKESHI, HMOX1,
HSBP1, HSBP1L1, HSF1, HSP90AA1, HSP90AA2P, HSP90AB1, HSP90AB2P, HSP90AB3P, HSP90AB4P, HSPA1A, HSPA1B, HSPA6, HTRA2, IER5, IL1A, IRAK1, LYN, MAPKAPK2, MAPT, MTOR, NUP160, PDCD6, PRKACA, RBBP7, SIRT1,
SLU7, STUB1, SUMO1, TCIM, THBS1, TPR, TRPA1, TRPV1, TRPV4, VCP, YWHAE
